dense core granule exocytosis
Gallus gallus, Gene Ontology annotations

The secretion of molecules (e.g. neuropeptides, insulin-related peptides or neuromodulators such as serotonin and dopamine) contained within a membrane-bounced dense core granule by fusion of the granule with the plasma membrane of a cell in response to increased cytosolic calcium levels.

Identifier: GO:1990504
Synonyms: dense core vesicle exocytosis
Parent terms: is a calcium-ion regulated exocytosis; is a dense core granule localization; is a establishment of vesicle localization
Child terms with annotated genes: dense core granule priming (3); neuronal dense core vesicle exocytosis (2)
Aspect: biological process
Evidence codes: IEA electronic annotation

Genes annotated directly (2):
- CADPS (calcium dependent secretion activator): involved in, IEA
- CADPS2 (calcium dependent secretion activator 2): involved in, IEA

Further genes annotated to more specific terms (5):
- A0A8V0Y343
- UNC13A (unc-13 homolog A)
- SNAP25 (synaptosome associated protein 25)
- STXBP1 (syntaxin binding protein 1)
- LOC415414 (unc-13-like)
